FOXP3 (forkhead box P3)
Homo sapiens, ChEA3 tissue library, innate immunity

Content: genes co-expressed with the factor in samples of this tissue

Co-expressed genes (300):
TRBJ1-1, TRAV26-2, TRAT1, GS1-259H13.7, TRAV34, CRIPTOP6, TRAJ37, RP11-777B9.4, TRAJ39, RP11-63N3.2, RP11-856M7.8, SNRPCP19, SLC25A39P2, PRAMEF20, OFD1P5Y, NDUFA3P2, NUTF2P5, GPR149, APOOP5, SACK1D, GOLGA2P6, AC005077.8, AC018463.4, CRTAM, C16orf78,
TRBJ1-3, AC007790.4, NRBF2P5, CTD-2561J22.1, RPSAP10, AC079305.5, WDR82P1, RP11-417N10.5, HERC2P7, RP11-1G11.2, FAM86KP, YY1P1, NPM1P19, ATP5F1CP1, RPL26P35, RP11-571F15.2, SEPTIN14P8, NR2E3, RP11-545M17.3, ZBED2, RAET1G, RP11-618P13.1, RP11-305B6.1, VCAM1, GPR19,
TRAV21, TRBJ1-4, AC024937.6, TRBV7-3, EPHA6, RP11-252P18.1, TIGIT, GAPDHP24, TRBJ1-2, PRKCQ, TAS2R64P, AC006042.8, AC092798.2, TRGV10, CTD-2218G20.1, SEPTIN14P19, BICDL1, GRHL3, AC017083.2, BPIFB9P, ANO3, CYP2F1, MED12L, RP4-778K6.1, BX255923.2,
RPS26P8, AC092835.2, RP4-742C19.12, GABRR3, TRBJ1-6, MAP2K4P1, RPL7AP34, HNRNPKP3, RFESD, TRGJ1, TRGJ2, TRAJ31, POLR3A, TNFRSF9, EEF1A1P26, RPL23AP24, PSMC1P11, AC008694.2, RP11-1079J22.1, RP11-493L12.6, ICOS, AC007000.10, RP11-69H7.2, APOH, NUCLEOLINP1,
SPDYE4, EBLN2, MST1L, RPL4P1, FAM177B, GNG8, TRBC1, CTD-2501B8.5, RP1-168P16.3, DUTP6, KLRC1, RP11-114H23.3, BMS1P8, RPS7P11, ASB2, APOBEC3G, KRABD3, URGCP-MRPS24, NMB, MEP1B, SOX15, CD96, AC019050.1, EXOSC10, C3orf49,
ARRDC5, CLPS, RP11-317N8.4, CYP2F2P, NKG7, SLC7A5P1, MPZL3, AAGAB, ADRB3, RP3-467N11.2, SEC24B, SLC9A2, FABP5P1, GABRR1, LAT, TTC5, ZAP70, ZFP3, CYCS, DRC7, RP11-646D13.1, TMEM70, DESI2, PLPP5, TBC1D26,
ITGAL, RP3-348I23.3, RP11-477G18.1, CLDND1, PRSS16, PRKCH, SURF4, HOXB2, GPR171, FHIP2A, SUMO4, TMEM161A, YWHAQP6, AC013264.1, XAGE5, FAM86EP, RP11-327P2.7, NPM1P17, TP53AIP1, GARIN2, PRPSAP2, TEX22, SNRPEP4, ZNF407, GPKOW,
WFDC12, CNIH1, MAB21L2, SMC1B, GGACT, TOPORS, CCDC60, CD3E, KARS1P3, TPI1P1, HNRNPKP1, AP000304.12, SDHAP2, MIS12, PMS2P5, SPEF2, ACTMAP, NUFIP1, FAS, MON1A, NPM1P6, RP11-119H12.1, RPL23AP37, PRF1, ZBTB21,
SLC5A1, RP11-134G8.6, ZC4H2, RP11-621K7.1, TUBA4A, RAET1K, DDX47, KPNA1, AEBP2, TYW1B, TRIM66, CXCR3, MCHR2, NPM1P24, TTC32, CEP76, PAG1, CXorf65, ESRP1, KLHL29, CCDC142, RP11-193H5.2, RPL12P8, ITGA4, SAE1,
NEURL4, DOLPP1, PTBP1, MTOR, FIGNL1, PRSS8, AMACR, RPSAP19, ZSCAN2, NEK7, COLEC11, AC005251.3, TTC39C, RP11-43D4.2, AC010886.2, ZDHHC16, PCDHGA5, POLRMTP1, TTF2, UBASH3A, RP11-480I12.9, GOLGA5, CLRN1, EEF1B2P3, DCTD,
DNAJC11, NPM1P29, LRRC37A15P, TRAF3, CTD-2349B8.1, NOS2P3, KRT8P46, RPL23AP74, NACAP8, GLUD1, ULK4, SMG8, RP11-411B10.4, EIF5AP2, RP5-1021I20.4, SLC16A13, VDAC1P2, HSPD1P6, CARMIL3, TMEM168, AFTPH, ALG10, AIRE, XXBAC-BCX105D18.9, KCNT1,
INTS1, SRL, AC079199.2, RPL4P5, CCR8, TRMO, RNPS1P1, EXOSC3P1, PPIAP21, RP11-597G23.1, JAKMIP1, TMC3, HSPE1P2, AAR2, FAM153A, ZNF816, MEN1, LHX4, GNGT1, VENTXP4, USP11, IL2RB, APOBEC3C, RPS3AP47, RP11-330L19.1
